Compound: proparacaine
Species: Homo sapiens
Database: DSigDB
Evidence: approved drug, PubChem bioassay activity

Targets (3):
- CYP1A2 (cytochrome P450 family 1 subfamily A member 2)
- MAOA (monoamine oxidase A): IC50 1.777 uM
- SIGMAR1 (sigma receptor chaperone 1): IC50 0.238 uM
